regulation of mitochondrial mRNA stability
Sus scrofa, Gene Ontology annotations

Any process that modulates the propensity of mitochondrial mRNA molecules to degradation. Includes processes that both stabilize and destabilize mitochondrial mRNAs.

Identifier: GO:0044528
Parent terms: is a regulation of mRNA stability
Aspect: biological process
Evidence codes: IBA biological aspect of ancestor; IEA electronic annotation; ISS sequence or structural similarity

Genes annotated directly (3):
- FASTKD4 (FASTK mitochondrial RNA regulator 4): involved in, IEA; ISS; IBA
- PDE12 (phosphodiesterase 12): involved in, IEA
- FASTK (Fas activated serine/threonine kinase): involved in, IEA

Genes annotated directly: involved in, IEA; IBA (4):
- FASTKD1 (FAST kinase domains 1)
- FASTKD2 (FAST kinase domains 2)
- FASTKD3 (FAST kinase domains 3)
- FASTKD5 (FAST kinase domains 5)
